NCIH1435
Homo sapiens, Harmonizome dataset CCLE Cell Line Gene Mutation Profiles

Non-small cell lung cancer cell line. (BRENDA Tissue and Enzyme Source Ontology, BTO_0003004)

Set type: cell line
Association: gene-cell line associations by mutation of gene in cell line
Measurement: gene mutation by hybrid capture sequencing

Genes (144):
- SP140 (SP140 nuclear body protein)
- ILK (integrin linked kinase)
- CDKL5 (cyclin dependent kinase like 5)
- VPS13B (vacuolar protein sorting 13 homolog B)
- LMO1 (LIM domain only 1)
- NF1 (neurofibromin 1)
- EPHA5 (EPH receptor A5)
- NEK3 (NIMA related kinase 3)
- ZFYVE9 (zinc finger FYVE-type containing 9)
- PDGFRB (platelet derived growth factor receptor beta)
- CTNNA2 (catenin alpha 2)
- MYLK (myosin light chain kinase)
- FN1 (fibronectin 1)
- PDGFRA (platelet derived growth factor receptor alpha)
- NR1H2 (nuclear receptor subfamily 1 group H member 2)
- STK33 (serine/threonine kinase 33)
- ITGB6 (integrin subunit beta 6)
- EDN1 (endothelin 1)
- HNF1A (HNF1 homeobox A)
- CDK11B (cyclin dependent kinase 11B)
- CEP43 (centrosomal protein 43)
- AKAP4 (A-kinase anchoring protein 4)
- ALK (ALK receptor tyrosine kinase)
- ARID1A (AT-rich interaction domain 1A)
- NR2F1 (nuclear receptor subfamily 2 group F member 1)
- FGF1 (fibroblast growth factor 1)
- VEGFC (vascular endothelial growth factor C)
- COL3A1 (collagen type III alpha 1 chain)
- TLK1 (tousled like kinase 1)
- CHIC2 (cysteine rich hydrophobic domain 2)
- RIF1 (replication timing regulatory factor 1)
- TAOK3 (TAO kinase 3)
- KLK7 (kallikrein related peptidase 7)
- CNTN1 (contactin 1)
- TAB2 (TGF-beta activated kinase 1 (MAP3K7) binding protein 2)
- EIF4E (eukaryotic translation initiation factor 4E)
- F8 (coagulation factor VIII)
- ETV1 (ETS variant transcription factor 1)
- CDH11 (cadherin 11)
- CSPP1 (centrosome and spindle pole associated protein 1)
- PRKCA (protein kinase C alpha)
- ADAM28 (ADAM metallopeptidase domain 28)
- KMT2C (lysine methyltransferase 2C)
- CHD1 (chromodomain helicase DNA binding protein 1)
- N4BP2 (NEDD4 binding protein 2)
- MAML3 (mastermind like transcriptional coactivator 3)
- PTPRC (protein tyrosine phosphatase receptor type C)
- BMX (BMX non-receptor tyrosine kinase)
- PTK2 (protein tyrosine kinase 2)
- AFF1 (ALF transcription elongation factor 1)
- BRD2 (bromodomain containing 2)
- CACNB2 (calcium voltage-gated channel auxiliary subunit beta 2)
- TGS1 (trimethylguanosine synthase 1)
- PTPRD (protein tyrosine phosphatase receptor type D)
- SULF2 (sulfatase 2)
- ZNF521 (zinc finger protein 521)
- LRP1B (LDL receptor related protein 1B)
- DAPK1 (death associated protein kinase 1)
- MAP2K6 (mitogen-activated protein kinase kinase 6)
- LDLR (low density lipoprotein receptor)
- PARP9 (poly(ADP-ribose) polymerase family member 9)
- DLL1 (delta like canonical Notch ligand 1)
- WBP4 (WW domain binding protein 4)
- LRRC7 (leucine rich repeat containing 7)
- CASP1 (caspase 1)
- WNK3 (WNK lysine deficient protein kinase 3)
- ADAMTS20 (ADAM metallopeptidase with thrombospondin type 1 motif 20)
- NFKBIA (NFKB inhibitor alpha)
- FMN2 (formin 2)
- TP53 (tumor protein p53)
- SCD5 (stearoyl-CoA desaturase 5)
- CLTCL1 (clathrin heavy chain like 1)
- TIAM1 (TIAM Rac1 associated GEF 1)
- CCND2 (cyclin D2)
- NAV3 (neuron navigator 3)
- NCOA3 (nuclear receptor coactivator 3)
- ADAMTSL3 (ADAMTS like 3)
- AKAP12 (A-kinase anchoring protein 12)
- DRD2 (dopamine receptor D2)
- ALPK2 (alpha kinase 2)
- DIP2C (DIP2 acetate--CoA ligase C (putative))
- ROR1 (ROR family WNT receptor 1)
- KALRN (kalirin RhoGEF kinase)
- TENM1 (teneurin transmembrane protein 1)
- STK36 (serine/threonine kinase 36)
- PPP1R3A (protein phosphatase 1 regulatory subunit 3A)
- PAX3 (paired box 3)
- STK32A (serine/threonine kinase 32A)
- SMARCA4 (SWI/SNF related BAF chromatin remodeling complex subunit ATPase 4)
- REM1 (RRAD and GEM like GTPase 1)
- LAMA1 (laminin subunit alpha 1)
- MAP3K14 (mitogen-activated protein kinase kinase kinase 14)
- GRIN2A (glutamate ionotropic receptor NMDA type subunit 2A)
- PREX2 (phosphatidylinositol-3,4,5-trisphosphate dependent Rac exchange factor 2)
- HIF1A (hypoxia inducible factor 1 subunit alpha)
- CNTN6 (contactin 6)
- AAK1 (AP2 associated kinase 1)
- TNRC6B (trinucleotide repeat containing adaptor 6B)
- BIRC6 (baculoviral IAP repeat containing 6)
- CHD9 (chromodomain helicase DNA binding protein 9)
- HEPH (hephaestin)
- MAML2 (mastermind like transcriptional coactivator 2)
- STK38L (serine/threonine kinase 38 like)
- ATP11A (ATPase phospholipid transporting 11A)
- ITIH6 (inter-alpha-trypsin inhibitor heavy chain family member 6)
- ACACB (acetyl-CoA carboxylase beta)
- CHUK (component of inhibitor of nuclear factor kappa B kinase complex)
- AURKC (aurora kinase C)
- PTPRT (protein tyrosine phosphatase receptor type T)
- ABCC4 (ATP binding cassette subfamily C member 4 (PEL blood group))
- GPC3 (glypican 3)
- DPYD (dihydropyrimidine dehydrogenase)
- ADAMTS19 (ADAM metallopeptidase with thrombospondin type 1 motif 19)
- KAT6B (lysine acetyltransferase 6B)
- ZNF384 (zinc finger protein 384)
- EXT1 (exostosin glycosyltransferase 1)
- TTN (titin)
- BMP4 (bone morphogenetic protein 4)
- STK31 (serine/threonine kinase 31)
- CAMK2A (calcium/calmodulin dependent protein kinase II alpha)
- CSMD3 (CUB and Sushi multiple domains 3)
- FSCB (fibrous sheath CABYR binding protein)
- FLNC (filamin C)
- WNK2 (WNK lysine deficient protein kinase 2)
- NLRP3 (NLR family pyrin domain containing 3)
- APC (APC regulator of Wnt signaling pathway)
- HOXD10 (homeobox D10)
- RECQL4 (RecQ like helicase 4)
- RPGRIP1 (RPGR interacting protein 1)
- TTBK1 (tau tubulin kinase 1)
- PRKDC (protein kinase, DNA-activated, catalytic subunit)
- GRIA3 (glutamate ionotropic receptor AMPA type subunit 3)
- CUBN (cubilin)
- FES (FES proto-oncogene, tyrosine kinase)
- TNN (tenascin N)
- NRK (Nik related kinase)
- CXCL12 (C-X-C motif chemokine ligand 12)
- PIK3C3 (phosphatidylinositol 3-kinase catalytic subunit type 3)
- RBPJ (recombination signal binding protein for immunoglobulin kappa J region)
- OBSCN (obscurin, cytoskeletal calmodulin and titin-interacting RhoGEF)
- DGKB (diacylglycerol kinase beta)
- NCAM1 (neural cell adhesion molecule 1)
- CSK (C-terminal Src kinase)
- PKHD1 (PKHD1 ciliary IPT domain containing fibrocystin/polyductin)
